# BIOCARTA_BARRESTIN_PATHWAY

Organism: Homo sapiens
Source: MSigDB 2026.2.Hs, BioCarta pathways

b-arrestins in GPCR Desensitization. Role of -arrestins in the desensitization, sequestration and intracellular trafficking of GPCRs. Homologous desensitization of GPCRs (1) results from the binding of -arrestins (-arr) to agonist -occupied receptors following phosphorylation of the receptor by GRKs. -arrestin binding sterically precludes coupling between the receptor and heterotrimeric G proteins, leading to termination of signaling by G proteins effectors. Receptor-bound -arrestins also act as adapter proteins, binding to components of the clathrin endocytic machinery including clathrin, 2-adaptin (AP-2). Receptor sequestration (2) reflects the dynamin (Dyn)-dependent endocytosis of GPCRs via clathrin-coated pits. Once internalized, GPCRs exhibit two distinct patterns of -arrestin interaction. `Class A' GPCRs, for example the 2 adrenergic receptor, rapidly dissociate from -arrestin upon internalization. These receptors are trafficked to an acidified endosomal compartment, wherein the ligand is dissociated and the receptor dephosphorylated by a GPCR-specific protein phosphatase PP2A isoform, and are subsequently recycled to the plasma membrane (3). `Class B' receptors, for example the angiotensin II AT1a receptor, form stable receptor--arrestin complexes. These receptors accumulate in endocytic vesicles and are either targeted for degradation or slowly recycled to the membrane via as yet poorly defined routes.

Members (12):
- ADCY1 (adenylate cyclase 1)
- AP2A1 (adaptor related protein complex 2 subunit alpha 1)
- AP2M1 (adaptor related protein complex 2 subunit mu 1)
- ARRB1 (arrestin beta 1)
- DNM1 (dynamin 1)
- GNAS (GNAS complex locus)
- GRK2 (G protein-coupled receptor kinase 2)
- KCNA1 (potassium voltage-gated channel subfamily A member 1)
- KCNA2 (potassium voltage-gated channel subfamily A member 2)
- KCNA3 (potassium voltage-gated channel subfamily A member 3)
- PLCB1 (phospholipase C beta 1)
- PPARA (peroxisome proliferator activated receptor alpha)
